# proteasome core complex, alpha-subunit complex (GO:0019773)

Organism: Mus musculus
Source: miEAA, GO Annotations indirect mature

microRNAs (9):
mmu-miR-669c-3p, mmu-miR-148a-3p, mmu-miR-672-3p, mmu-miR-128-3p, mmu-miR-467f, mmu-miR-152-3p, mmu-miR-466q, mmu-miR-148b-3p, mmu-miR-466f-3p
